# porphyrin-containing compound metabolic process

Organism: Homo sapiens
Source: miEAA, miRPathDB GO Biological process mature

microRNAs (1):
hsa-miR-342-5p
